protein acetylation
Gallus gallus, Gene Ontology annotations

The addition of an acetyl group to a protein amino acid. An acetyl group is CH3CO-, derived from acetic [ethanoic] acid.

Identifier: GO:0006473
Synonyms: protein amino acid acetylation
Parent terms: is a protein acylation
Aspect: biological process
Evidence codes: ISS sequence or structural similarity

Genes annotated directly (1):
- CLOCK (clock circadian regulator): involved in, ISS
